Organism: Canis lupus familiaris
Source: Gene Ontology annotations
Aspect: cellular component
Evidence codes: IEA electronic annotation

Genes annotated directly (3):
- DHTKD1: part of, IEA
- DLD: part of, IEA
- DLST (dihydrolipoamide S-succinyltransferase): part of, IEA

GO term: oxoadipate dehydrogenase complex
A multi-enzyme complex that catalyzes the oxidative decarboxylation of 2-oxoadipate to glutaryl-CoA, thereby acting in the final step of lysine and tryptophan catabolism in mitochondria. The complex comprises multiple copies of three enzymes referred to as E1, E2 and E3: 2-oxoadipate dehydrogenase (E1), dihydrolipoamide S-glutaryltransferase (E2) and dihydrolipoamide dehydrogenase (E3).
Identifier: GO:0160167
Synonyms: OADHC
Parent terms: is a alpha-ketoacid dehydrogenase complex; is a transferase complex
